Organism: Homo sapiens
Source: Aracyc, Enrichment Map gene sets

Genes (3):
DPYD, DPYS, UPB1

Pathway: uracil degradation I (reductive)
Identifier: PWY-3982
